# INTS15 (integrator complex subunit 15)

Organism: Homo sapiens
Source: TransmiR v3, ChIP-seq

Level 1: binding at a predicted promoter (18):
hsa-let-7a-3, hsa-mir-3619, hsa-mir-181c, hsa-mir-4425, hsa-mir-12136, hsa-mir-1200, hsa-mir-181d, hsa-let-7b, hsa-mir-3190, hsa-mir-4632, hsa-mir-6076, hsa-mir-4763, hsa-mir-640, hsa-mir-4530, hsa-mir-5584, hsa-mir-10397, hsa-mir-5004, hsa-mir-7846

Level 2: binding at a promoter supported by high-throughput data (3):
hsa-mir-4485, hsa-mir-30c-1, hsa-mir-30e
